vitellogenesis
Drosophila melanogaster, Gene Ontology annotations

The production of yolk. Yolk is a mixture of materials used for embryonic nutrition.

Identifier: GO:0007296
Synonyms: yolk formation; yolk production
Parent terms: is a cytoplasm organization; part of female gamete generation
Child terms with annotated genes: clathrin-dependent endocytosis involved in vitellogenesis (6)
Aspect: biological process
Evidence codes: IMP mutant phenotype

Genes annotated directly (3):
- chico (chico): involved in, IMP PMID:11180967; IMP PMID:15890189
- EndoB (Endophilin B): involved in, IMP PMID:24401369
- jagn (jagunal): involved in, IMP PMID:17389229

Further genes annotated to more specific terms (5):
- DCTN2-p50 (Dynactin 2, p50 subunit)
- Lis-1 (Lissencephaly-1)
- Rab5 (Rab5)
- Rab7 (Rab7)
- shi (shibire)
